Compound: PIPERINE
Species: Homo sapiens
Database: Probes & Drugs

Targets (23):
- ALOX5 (arachidonate 5-lipoxygenase): biochemical pActivity 4.27
- RORC (RAR related orphan receptor C): biochemical pActivity 5.25
- SMN1 (survival of motor neuron 1, telomeric): biochemical pActivity 4.85
- MAOA (monoamine oxidase A): inhibitor; biochemical pActivity 4.23
- RAB9A (RAB9A, member RAS oncogene family): biochemical pActivity 5.6
- AMPC: biochemical pActivity 4.35
- MAPK1 (mitogen-activated protein kinase 1): biochemical pActivity 4.4
- MAOB (monoamine oxidase B): inhibitor; biochemical pActivity 6.32; cellular pActivity 5.98
- HPGD (15-hydroxyprostaglandin dehydrogenase): biochemical pActivity 4.8
- ALDH1A1 (aldehyde dehydrogenase 1 family member A1): biochemical pActivity 4.4
- HDAC6 (histone deacetylase 6): biochemical pActivity 5.98
- CYP3A4 (cytochrome P450 family 3 subfamily A member 4): biochemical pActivity 4.9
- CTSD (cathepsin D): biochemical pActivity 4.37
- NPC1 (NPC intracellular cholesterol transporter 1): biochemical pActivity 5.6
- ABCB1 (ATP binding cassette subfamily B member 1): cellular pActivity 4.47
- DHODH (dihydroorotate dehydrogenase (quinone)): biochemical pActivity 6.1
- TRPV1 (transient receptor potential cation channel subfamily V member 1): agonist; biochemical pActivity 4.7; cellular pActivity 5.5
- GABRA1 (gamma-aminobutyric acid type A receptor subunit alpha1): cellular pActivity 4.76
- TGR: biochemical pActivity 4.4
- GABRB2 (gamma-aminobutyric acid type A receptor subunit beta2): cellular pActivity 4.76
- HSD17B10 (hydroxysteroid 17-beta dehydrogenase 10): biochemical pActivity 4.4
- KDM4E (lysine demethylase 4E): biochemical pActivity 4.5
- GABRG2 (gamma-aminobutyric acid type A receptor subunit gamma2): cellular pActivity 4.76
